Butyrylcholinesterase Deficiency
Homo sapiens, Rat Genome Database disease ontology annotations

Identifier: DOID:9000441
Synonyms: acylcholine acylhydrolase deficiency; BCHE-RELATED DISORDER; Cholinesterase 2 Deficiency; DEFICIENCY OF BUTYRYLCHOLINE ESTERASE; DEFICIENCY OF BUTYRYLCHOLINESTERASE; postanesthetic apnea
Parent terms: is a inherited metabolic disorder; is a Apnea
Evidence codes: EXP inferred from experiment; IAGP association of genotype and phenotype

Genes annotated directly (2):
- CASK (calcium/calmodulin dependent serine protein kinase): IAGP from ClinVar PMID:25741868
- BCHE (butyrylcholinesterase): EXP from CTD PMID:12881446; IAGP from ClinVar; IAGP from ClinVar PMID:10404729; 12 more | susceptibility, IAGP from OMIM
